Pathway: Refsum Disease
Species: Homo sapiens
Database: SMPDB, Enrichment Map gene sets
Identifier: SMP0000451

Genes (6):
ABCD1 ABCD2 ALDH3A2 HACL1 PHYH SLC27A2
